H3K27me3_Mobilized CD34 Primary Cells
Homo sapiens, Harmonizome dataset Roadmap Epigenomics Histone Modification Site Profiles

Set type: histone modification site profile
Association: gene-histone modification site profile associations by modification of histone near gene in cell or tissue
Measurement: histone DNA-binding by ChIP-seq

Genes (2518):
M1AP, LDHAL6A, PLXNB1, KRT26, CADPS2, NELL1, AXL, CKMT2, HCRTR1, FAM81A, PTF1A, F11, VMO1, DEFB127, UCP1, YBX2, SLC13A5, RBM46, APOB, MIR527, KRT25, SNORD56, KLRG2, HTR1B, DMRTA1,
H2AC2P, AIF1L, ABCG2, SPAG6, POU3F4, OR1I1, TFAP2E, NPFFR1, RALYL, MAB21L4, SNAR-C3, TFE3, OR4N4, CCDC60, NPAS3, MIR4291, SYCP1, FIGN, SLN, GRIN2C, CHRNA7, TSLP, LHX5, LINC00612, RGS7,
TSSK1B, SLC25A21, EPHA6, C6orf118, CA12, LIF, CYP4F11, LGR5, GNA14, BICC1, ERC2, FAM124A, KCNIP2, SPIRE2, VWA2, SDC3, PCSK9, FKBP1B, MIR221, CCDC78, NOTCH3, SOBP, PHYHIPL, GJB2, FBLN1,
MTARC2, RCAN2, SOWAHB, ROR2, MTCL1, FOXD4, SLC6A20, KRT83, HRH2, POPDC1-AS1, TCF24, RIMS1, TBC1D12, PAX7, FAM131B, TSPEAR, PVALEF, MYOF, LOC643201, HMGCLL1, SAA3P, ELAVL3, RCOR2, GPC4, RPRML,
WNT3A, KIAA1614, GABRA3, PCYT1B, SPAG1, FN1, SLC38A8, TMEM121, PIM2, LY6H, OR2Y1, PPM1E, ANKRD26P3, MXRA5, COL12A1, VWA3B, TMEM233, TNFRSF18, RHOJ, ATP8B5P, CD276, KLHL14, SLC30A3, DEGS2, BARHL1,
COBL, MLNR, MIOX, SOWAHC, MIR518D, PTGR1, SLC16A12, PRAMEF12, TAB3, MIR346, CEACAM18, BTG4, PI3, EN2, BCLAF3, CRIP1, MIR3189, NR3C2, KCTD8, S1PR1, LOC399815, TCEAL1, IL17REL, CDH11, SCTR,
ACP7, DNAH9, CYGB, RHOD, NPFFR2, TMEM132D, MYO10, SLC26A5, CELF2, WDR64, GLRA1, WFDC5, ATG4A, ABCB4, RGMB, MOXD2P, NMUR1, EVI5, PPP1R2C, SYT14, HSD17B3, RASIP1, PDE1C, KRTAP9-9, WFDC2,
COL11A1, SV2B, LINC02872, TTC22, OR8B12, LOC100192426, FAM184B, PTGDR, NECTIN3, SEC14L4, OR7G3, CEP170B, RHBDL3, ITGA3, BATF3, SHC2, LOC649133, CACNA2D1, SPACA1, MYL2, SHISA6, SLC60A1, INSM1, SLC22A8, MIR218-2,
WIPF3, OGDHL, COL27A1, UNC5C, RIBC1, MAGEE1, GAL, UPF3B, GABRG2, MOXD1, MIR125B1, CTNNA3, ARHGEF26-AS1, PPP1R1B, ANO4, RBP4, FAM169A, MYL1, FHL5, MIR935, FUT9, ADRB1, WNT3, NEBL, IER3,
NLRP14, MSLNL, ANXA3, ANK1, GABRA2, FLJ44635, LOC389033, SCML1, FAM110B, SCNN1B, LOX, CYP2A13, ZSCAN18, EGR2, CHSY3, C8orf74, RAI14, SDR42E1, ERICH5, SYT13, KATNAL2, HAR1B, KLC2, FBXO41, PALMD,
KCTD7, CNTN2, LOC644145, PTH, IGDCC3, C5orf52, TMEM108, MDGA2, IFNA5, ARMCX1, TAMALIN, SEZ6L2, MIR4508, NPL, POU4F2, TRNP1, KCNH4, CREG2, ANKRD65, SCP2D1, CNTNAP3B, DIRAS1, ARPIN-AP3S2, LYPD5, MOGAT3,
GADL1, MIR9-3, RBM20, TMEM178A, KCNG2, AARD, MUC12, C2CD4C, CYP4X1, PTGDS, C7orf57, PROK2, MAGED1, TLL1, VCF2, FOXO4, ZNF875, XKR4, CACNA1A, LINC01550, CRABP1, OR52J3, ADGRG6, SEMA3F, PPP1R3C,
CCKBR, CYP24A1, SLC6A7, PLEK2, TRAPPC2, BMP3, FRAS1, ATP10A, NMBR, ANKRD55, PXDC1, PAK5, EBF2, MGC45800, CAP2, KCNC3, ITGBL1, KCTD14, SLC6A9, CNR1, SEMA3E, KLK7, DOC2B, ENOX1, SCG3,
ADAMTS14, LINC02693, ROCK1P1, CACNG4, CDC50B, ADM2, CPLX4, ADARB2-AS1, PRRG1, CLPSL2, UBL4A, SOX3, SRRM4, HAGHL, SLC24A3, MIR504, FZD4, TMEM45B, PKHD1L1, NACAD, CPE, PTN, CLMB, PTPRZ1, GPX5,
DGCR11, PTGES, RASEF, ACADL, NHSL1-AS1, KRT18P55, CCNA1, WFDC8, PIEZO2, CIMAP1B, MET, CCDC184, HECW1, MMD2, MIR518E, CDRT7, OR10H4, LOC441666, OR51G1, C8orf34, ADAMTS20, TNC, PLEKHG3, RANBP17, LOC440461,
RUNDC3A, RAB9B, ATP2B2, LOC392232, DEFB124, DAGLA, CFAP221, MIR3193, KRT71, GPR153, KRTAP10-5, ANOS1, PGBP, SLC1A3, KSR2, NEO1, P4HA3, C16orf89, HHIP, FSTL1, SPATS1, THSD1, MEX3D, CHRNB2, KCNB1,
GDF6, TM6SF2, ZFYVE28, ADAMTS19, HOMER3, TLCD3B, ASIC2, CACNG5, KIAA1217, NECAB1, NEUROG1, LPAR3, SYN1, USP27X, RAMP1, PCSK1, KIF5C, ENDOU, SALL2, CSTF2, TEX56P, CELSR2, SLC27A2, ADORA2A-AS1, CIMAP1D,
DUSP21, ABCC8, ACTN1, GALNT14, TRPC1, RADX, SLC52A1, APOE, EGLN1, CHL1, MATK, CCDC50, FOXJ1, ZNF300P1, AQP4, CCDC74B, SAMD5, FAM149A, KCNA6, SHISA8, MAFB, CAMK2B, CDC27, IGF2BP3, NEFL,
GAS7, OR6B2, COPZ2, BOC, FAM228A, TMEM74, LAMA2, KCNA5, MGC16275, TCEAL5, VWC2, LOC100132891, GULP1, CLDN23, NRIP2, GSX2, NWD2, ARK2C, SFXN3, SRPX, NAALAD2, ITGB5, BACE2, RPL36A-HNRNPH2, COL5A2,
CLSTN2, PRKAA2, PRDX4, SHISA4, PYY, MIR4488, GFRA2, RUBCNL, DRC1, HTR7, CERS3, BSPH1, CPT1B, RGS4, TPM1, FLJ44511, LOC100506178, ANKRD36BP2, NRXN1, ELMOD1, FAM201A, CDO1, ANKRD45, C3orf52, HOATZ,
GNG13, KLK10, SNORD115-15, LOC643623, ECT2L, ZFPM2, NCMAP, DBNDD2, JPH1, SLC22A31, MIR449A, IRS1, FAM199X, TNFRSF13C, CALCB, PPFIA2, ARVCF, MIAT, TEAD2, LIPG, TNFRSF11B, TMEM164, TSPAN15, PRR18, CALB2,
NT5E, ARAF, FAM110D, OTP, ZSCAN1, SV2C, HCN1, MIR100HG, NAP1L3, SIRPG, CLEC2L, EFEMP1, KRT75, PCDHB4, ITM2A, SPRED3, SLC37A2, ERBB4, CKB, FOXC1, DAW1, MOCS1, HID1, BCL2L10, UBE2A,
EGR4, SIX2, C22orf31, MAK, TP53AIP1, LYPD6B, CH25H, OR7D4, STXBP5L, PCGF2, PTCH1, SNORA5A, DCC, CCDC144NL, PPP4R4, PHLDA3, VASH2, SNORA5C, LVRN, ADGRA1, MIR203B, MAST1, SNX22, PRR35, DUSP4,
UPK1B, BRINP2, ARTN, WDFY3-AS2, VAX2, B3GNT4, FLJ36000, SLC35D3, RAI2, PRR23C, GOLGA7B, DKK1, PDE3B, TMED11P, TDRP, DLK1, PPP1R2B, ADAMTS7, SEMA6D, ADORA2B, BMP6, ASPDH, SNORD115-43, LRRC55, GPR62,
SERPINA3, BHMT2, RASSF5, KIF19, CLXN, GFRA1, PPM1N, DCAF12L2, OPCML, STARD8, NOS3, ACSS3, SLC9A7, GALNT10, MIR4656, CALB1, KRT78, CSF1, GRIN3A, RYR1, FERD3L, GLP1R, MIR193B, EXOC3L2, CFTR,
SEMA3B, ENTPD3, SLC30A10, KCNJ4, MIR3150A, TMEM51, FA2H, MEDAG, FKBP9, SDR16C5, RPLP0P2, OR6C70, KCNAB1, COL4A4, LGI3, RNF212, RASD2, RBP7, EPHX4, PLPP2, MALL, NBPF15, PCDHA12, GRP, CDH3,
TTC34, H1-7, MAGI1, BMX, CDH10, SCARA3, DPYSL2, LPAL2, NOL3, ADM, CYP26B1, DMGDH, HNRNPH2, MIR1179, FZD8, SIM1, HNRNPA3P1, CCDC170, GPRC5A, ST6GALNAC5, CNKSR2, AHCY, HS6ST3, DLK2, EGFL6,
LOC644554, KCNMB2, UPK3A, FAT1, UST, SMPX, TRIM71, LOC442028, RARB, KRTAP17-1, CASQ2, CGNL1, KLK4, SLC6A11, TBC1D9, ADAMTS17, CGREF1, PLCD1, C8A, AHNAK2, UGT1A1, UNC13A, PDZRN3, ANKRD26P1, RASD1,
ARMCX4, RAB6B, KLHL1, PIANP, HOXA1, TAGLN, TMEM229A, CNTFR, SEPTIN6, CCKAR, BMP5, TMEM200B, RPL36A, BCAR3, RSPO4, SORCS1, L3MBTL1, CNN3, PACSIN1, PDXK, VEGFA, RAD21L1, WWTR1-AS1, FSTL3, PDE4DIP,
CSPG5, PEG10, SCG5, SYT10, ZNF483, FMO1, MOCOS, GSC2, FAM24B-CUZD1, HORMAD2, OVOL2, PAX3, RAB3IL1, PRELP, PRPS2, LINC00028, SIRPD, CD177, LOC286189, PCDHA13, ZNF300, LOC100287792, SKOR1, INA, SLPI,
OXTR, NETO1, LRRC8E, CRB3, MIR585, CENPI, FNDC1, TPTEP1, CNMD, MYOM2, EFS, GJB3, MYF6, NTF4, GPR27, CFAP100, GAL3ST4, APOOL, SYT15, MYH2, TDRD10, PTPRD, SYN2, ST8SIA3, DPF1,
SHCBP1L, ACOT12, FBP1, CNTN1, GUCA2B, GTF2IRD1, EBP, LMTK3, TUBB2A, ASPHD2, TMEM26, CFAP95, RHCG, CDH15, EDN3, OR51Q1, GDF7, PGF, PTH2R, ANKRD18B, PRLHR, SRD5A2, PTGFR, CDH13, MIR4787,
HMCN1, RMST, NCAN, NOL4, KCNJ8, DPYS, GLT8D2, ERN2, SAA4, ZNF385D, PEX5L, NID2, ANKRD19P, EDNRA, NINL, GPR63, ZNF804B, TF, MGC2889, NHLH2, SLC22A2, ZNF385B, OR1N2, KLHL25, LRRC15,
CHRD, KCNJ18, MIR4427, LRAT, DMKN, IGFN1, ZCCHC18, ENPP6, FGF10, BNC2, CAMSAP3, CD8A, CCNJL, PDE10A, AKAP3, POPDC3, NMU, DKKL1, ASTN2, CYP39A1, NIPAL4, WNT9B, SEC31B, TEAD1, SYNGR3,
MEG3, SACK1B, DSCAM-AS1, USP26, ADGRV1, IGFBP4, PAGE4, SOX11, GLRA4, NUDT11, CYP4F22, ARHGEF10L, TBPL2, ISL1, ANKRD34C, MAMDC2, COL2A1, B3GNT3, CYP4Z1, OR10K2, BEGAIN, SLC25A27, PDLIM1, EVC, PRKD1,
TEKT4, NHSL2, ENTPD2, CD1E, NOVA2, CACNA1D, ST6GALNAC2, SPSB1, EPHA7, ANK2, A1CF, TCEAL4, ARHGAP36, PHKA2, PCDHB19P, HS3ST3A1, MEGF10, FAM167A, ARHGAP6, NTN1, SLC9A2, RNF222, MIR188, LINC02877, TOP1P2,
MIR208A, LY6S-AS1, OR10H5, CDH7, LINC00239, FAM131C, SCAND3, FAM217A, ANGPTL2, DPY19L2P4, STEAP4, TMEM35A, WNT4, MYRIP, POPDC1, MIR4318, MACROD2, PLPPR1, GK, SHISAL2B, NR2F1, EPB41L4A, LIMCH1, IL9, ETV7,
SNAP91, C6orf141, LOC284395, ADAMTS9, GRIP2, TAFA5, CDX4, SCIN, MAOB, MIR4803, EDIL3, CYP2J2, CAMK1G, ITPR3, CD1B, RGS9, GRHL2, MEGF11, MRGPRX1, CFAP47, PERP, GNMT, SAMD14, CTNND2, CHDH,
LOC100288974, HSD17B2, NRG3, ATP6AP2, MOGAT2, NPPB, SEMA3A, ANKK1, NGB, NDP, C1QTNF12, NLGN3, SLC7A2, LAMB3, PNOC, TUBBP5, BCAP31, R3HDML, JAG2, LOC100129620, DGCR5, LAMP2, DRC11, ETV4, GJD2,
DSG2, GEM, MEIOC, SNORD115-21, SLC35F4, BARHL2, UBL4B, ESX1, CHST3, FAM241B, ANKRD30B, HSPA4L, DPYSL3, ASCL1, HOTAIRM1, TBX18, GAGE10, ATP2C2, HOXA11-AS, FBLN5, C17orf107, IKZF3, ASPG, GJB6, DYSF,
MACROH2A2, F13A1, GALR1, ENPP1, AMER3, KLF2, COL21A1, MTUS1, PCDHB10, TMEM196, CR1L, GRM3, HUNK, PROK1, ALOX5, CSPG4, MIR660, LEP, DEFB104A, FOXA1, BMPER, RAB11FIP4, TACR3, TAC1, FLNC,
CPAMD8, UGT1A5, ARHGEF40, SRMS, BCL6B, MICAL2, GCKR, RNF180, DHCR24, TMEM235, AQP3, MARCKS, GAREM1, RARRES1, SEPTIN9, ASXL3, AIFM3, MIR4281, SPINT4, ALKAL2, PCOLCE2, COL19A1, DSP, ASB5, SYT1,
RBFOX1, GNAO1, PTPN14, COX6B2, CLDN11, OR6M1, EPS8L1, TTLL10, CFAP77, FXYD6, PRDM5, MAP2, ARPIN, EXTL1, KLHL35, FNDC4, HDAC9, OTOS, SSTR1, DNAJB5, NPHS1, CADM3, COL1A2, GARIN1B, MAPK8IP1,
CACNA1C, GPR158, ZIC2, CHST8, ARMC3, TMSB4X, RNF207, PPP1R14C, TM6SF1, CCDC160, GDAP1L1, AFAP1L1, MRC2, MIR31HG, HNF1B, SCD, RAB9A, FZD7, BHLHE41, ATP13A5, RARRES2, LIMS2, SEPTIN8, CECR7, QRFPR,
REPS2, IRX1, AMOT, CELF3, COL16A1, SPIB, HSPA7, ECRG4, HOXA11, LINC00474, RNF175, GRIA1, DEUP1, DRD5, C11orf40, MCF2L, PHLDA2, PDGFRL, BRINP3, RBPMS2, IQCF4P, BGN, DPF3, KCNK5, NCS1,
CHRNA1, LRP3, HAS2, HSPA12A, RAB3C, AGT, FGF12, LAMA4, DOK5, C9orf50, DPP6, CEMIP, PLPPR4, KLK13, NRK, TTBK1, CCDC172, GALNT9, PAPPA, ZNF560, MMP3, RASGRP1, PATE1, NPW, COL6A5,
BTNL3, FGF4, RASL11B, NEUROD1, SYTL4, ZRANB2-AS1, OR6C74, LONRF3, SYNPO2, MIR2682, LGI1, GABRR3, CIMAP3, LOC253573, SOWAHA, PRR23A, ANKS1B, ARHGAP22, STRIP2, ADCY4, ADAM30, MT1JP, NALCN, LOC440040, IFITM5,
SCN1B, OLFM2, CHST6, DNAH8, LMOD1, ITGB4, CRX, SEC14L2, ZNF488, SFRP5, ADAMTS16, B3GNT7, TDRD5, LOC400548, SPTBN4, TLL2, TESC, SLITRK2, CYS1, SPIRE1, CDA, ADGRL4, MCAM, FLJ36777, SGCE,
FBLN2, ZNF365, ZNF454, KCNQ5, SHC3, ROBO3, DEFB104B, ADAMTSL4, PCSK1N, C10orf53, SNX31, TRPC3, TRABD2A, PPL, PFN2, SYNDIG1, CCDC81, BOLL, MLF1, ZNF695, GADD45G, BMERB1, LSR, HLA-L, LCE2D,
LOC646903, LHX6, TNFSF9, PGR, CFAP91, ZP2, LONRF2, LOC284798, NEUROD4, RHBDL1, IGFBPL1, OLFM3, GREB1L, SLC6A19, SLC4A11, HSPB2-C11orf52, DRD4, CXCL14, ARSI, TRPA1, C1QL3, CXCL5, KALRN, COL26A1, NPNT,
LOC286238, VTRNA2-1, REM1, PLCH2, GRIP1, SERPINA12, VSTM5, OFD1, C12orf42, TUBA8, RGL3, LPAR4, LMTK1, XAGE5, SORBS2, CSRP2, SRY, COL7A1, IQCF2, GHRHR, CPT1C, SNORD115-20, NCAM1, LAD1, IQCF1,
NOTUM, TSPAN7, COL13A1, DCBLD1, B4GALNT3, PALM2AKAP2, NAXD, TSHR, RAP1GAP, RASGRF2, BMP2, KCND3, PLD2, TRPM3, HBA2, ME1, WNT2, DOC2A, LOC100506688, ASB9, CLUL1, CFAP65, C1QC, DNAH2, KCNIP4,
HMSD, GPR78, CPXM2, MFAP3L, CALCR, MIR515-1, IL1RAPL1, HOMER1, RBPJL, BMPR1B, MYO1C, MIR184, OR1M1, PYDC1, ALDH1A3, FOXI2, NPY5R, ITGA7, PRTG, CIDEA, DRD3, CRIP3, ESM1, SNX16, SORT1,
PLAC9, DEFB125, HTR6, TMEM100, COL9A3, CT55, CAVIN3, NDRG4, FMNL2, MUC13, SALL4, AMOTL2, CT83, TRPM4, MIR4520-2, MEOX2, FIBIN, TTYH1, LINC00472, ACHE, NKX6-1, PLPP4, TMTC1, GDF2, FBLIM1,
PODXL2, MESP2, TMEM121B, PRAC1, GLDN, PHF6, ZSWIM5, RIMKLA, CCDC85C, ZNF232, MARVELD3, ADAMTS12, CT62, RPS6KA2, MORC2-AS1, C16orf82, LRRC38, GIPC2, C19orf81, RAPH1, TMEM132C, C5AR1, LZTS1, SLC19A3, GRHL1,
CELSR1, TBX21, FRMD8P1, ERICH3, TPBG, LPO, DPPA5, MPP3, RGMA, SCN4B, CCL20, PDE4B, PDZD11, PIGA, C12orf56, PRICKLE1, ADAM11, IKBKG, IQSEC3, KIRREL2, GDF1, GLRA2, SAMD11, ZNF503-AS2, KIF5A,
LOC145845, CA14, DCX, EVC2, MB21D2, CASK, MMP23B, PNPLA3, GSC, TMEM277P, SHROOM4, GABRB3, CCN1, PRSS12, CPNE4, FOXR1, TEX19, SULT2A1, PCDHB1, EML2, FAM13C, CRYAB, P2RX5-TAX1BP3, THOC2, KLHL31,
TMEM47, SHANK2, OR5E1P, USH1C, NTN3, MAPK4, TNNI3, MPPED1, ELAVL4, BIK, ACTC1, NPM2, LOC375196, AKR7L, NCKAP5, MIR24-1, SIAH3, PAPOLB, OLIG3, SOWAHD, ST8SIA5, A4GALT, DCD, FOXN4, ZNF177,
SAMHD1, ACSL4, TCEAL2, PDZRN4, SLIT2, NKAPL, GPR83, SHISA7, GJA5, SGK1, SCN5A, CCN2, MIR4289, FLJ22184, OXGR1, LOC100130238, KCNQ4, NKX6-3, ABO, ATP6V1C2, BCL2L11, LRIG3, MIR4497, GABRG3, FAM133A,
SHTN1, KRT10, SLC29A4, OVOL1, CD8B, FGF23, ADIG, TMEM51-AS1, PPARGC1A, SACS, PID1, PRRG3, GALNTL6, CDH8, PCP4L1, PODN, SCGB2A2, LHFPL3, NTRK3, GLIS3, ABCC3, GPM6B, ATP1B2, STEAP2, PPP1R13B,
NXF4, ASAP3, TTC28, PRPS1, GLRB, LCE1A, ACTL9, ASCL4, CIMIP2C, C1GALT1C1, OTX2, CTSH, KCNQ1DN, UGT8, RHOBTB1, MIR196A2, LCE1B, OSBPL10, ADRA1B, CORO6, KIF4B, DNASE1L2, COLEC11, NLGN4X, SCGB1C1,
TYMP, RTN4RL2, SLC35F3, EPCAM, STAG2, ZNF883, CLDN4, TTC39A, ATP8B1, ZNF81, MYBL2, HS6ST2, SERHL2, RAMP3, NMNAT2, LAMA3, GPR25, UGT1A3, SGCZ, ALDH1L1, KRTAP10-1, KRT18, LOC100506368, PPM1J, CXCL1,
RIN1, SYBU, PACSIN3, CADM2, MAGT1, OPRM1, CHM, ID1, VAMP7, NRIP3, PRSS35, FGF13, TOX3, OR7E2P, PARVA, CADPS, HRG, ANKRD20A5P, ANKRD18A, ACTN2, FOXF2, LOC100289656, SPON1, LOC643802, CDC14B,
MIR4683, P2RX2, DIAPH2, FHIP1A, KLHDC7B, NOX5, TAS2R39, LRP1, ZNF99, KCNF1, CERS1, GPR139, THBD, LHCGR, OSBPL6, CRH, ANKRD18DP, HYDIN, CNTNAP5, ZPBP2, LRFN5, HMOX1, LRP1B, MOS, SLC25A5-AS1,
EVA1A, EDA, CCDC3, LOC200726, GDNF, AIFM2, PCDHAC2, HCN2, GPR50, CFAP69, PTPRR, ADCY8, GLUD2, VWA5B2, AK7, CLIC3, PRSS23, NRN1, CRLF1, LOC284080, ACSL6, RNF152, SLCO2A1, MIR3659, MIR222,
MT4, LINC00323, MMP16, VWA5B1, GMNC, HR, PCDHAC1, SCN8A, CEND1, CABYR, LOC440896, PLD5, ESRG, CLEC14A, FSIP2, ANTXR1, HRC, SYT16, MYO7A, MYH11, SCUBE3, C9orf152, PLAAT5, LRRC32, NKRF,
CTNNA2, GNPDA1, MYRF, GRIA4, IFNLR1, CA8, LOC100631378, ZNF729, TMEM145, MIR34B, CRYBB2, LOC653486, WNK2, FARP1, CASR, AFAP1, PCDHB14, CPNE5, AMN, SLC12A8, CBLN4, NCR3LG1, TMPRSS12, TGM5, LINC00029,
GRIK1, NFATC4, SLC7A3, GPR26, TLR2, CER1, LOXL2, CUL4B, FERMT2, DEFB126, BNIP3, LOC494127, MLN, PDE5A, KLHL4, CRMA, FABP7, AP1S2, FOXB1, LOC100500773, TMEM255A, PF4V1, NLGN1, VGLL3, LOC283299,
PPARG, CST6, PARD3B, CIB4, MIR25, BTC, KCNB2, FAAH, CLDN18, DKFZP434J0226, SLC25A26, GBA3, PLAAT1, OR9K2, CNTN4, AZGP1, GXYLT2, SPATA6L, KRTAP10-9, CCK, FRZB, CARTPT, ADGRD2, RHOB, DES,
MIR1258, CCDC74A, KIF26B, JPH4, MASP1, GRB14, KCNK12, HS3ST1, KRT85, XKR7, FFAR4, SCUBE1, CTXN2, FBN2, CHGA, SERPINA5, LOC283856, NETO2, TMEM61, CXXC4, ATXN8OS, DGKK, ERRFI1, DKK2, RIC3,
TMEM98, TRPC7, PCDHA4, RGS6, MT1A, CRACDL, LINC00588, RPGR, CDHR3, ENPEP, TMEM63C, MGAT3, SYT4, UPB1, DYDC1, PRDM13, C6orf132, COL6A3, OR4N3P, CMTM2, GJC1, LAYN, DUOX2, TNFRSF8, ELOVL4,
RTN1, LGALSL, GLP2R, CDS1, CNTN5, SHC4, NALF2, FRRS1L, LYPD3, ANTXRL, LINC00511, MARCHF11, FGFR4, HS3ST4, CYP4B1, HOXD10, KRTAP12-1, HTR1E, GPR161, PTCHD4, CAMK2A, KCNH8, MIR210, TNFRSF1B, LGMN,
AGXT2, SCNN1G, MME, MAGEE2, MAPK13, EGFLAM, CCDC68, DGKZ, TRPC4, VEGFC, SPOCK2, FAM3B, RERG, TUBB2B, MAPK11, KRTAP10-4, LOC284648, PLAAT3, COL9A2, KRT6C, SOX9, COL9A1, STXBP1, AKAIN1, C1QTNF2,
SH3PXD2A, GFRA3, VSIG1, TBL1X, ARHGEF10, CHRNB4, SEC14L3, BTBD16, RAB31, MIR183, CAMK1, RAB11FIP3, PCDHGA10, TBXT, GEMIN8, HSPB2, PLD1, LDLRAD3, JUN, CA3, DACH2, MYOCD, C1orf115, CDH18, SOX18,
ASZ1, MIR889, WDFY3, GATA4, TSC22D3, DGKI, SH3RF3, KNCN, DOK7, LOC100126784, MCOLN3, SPX, ZNF860, FGF11, MIR515-2, AQP9, PI16, PRRX1, TMEM130, USP9X, CITED1, NDST4, KLK8, GREB1, DGAT2,
CABCOCO1, PAK6-AS1, KCNN2, GPRASP2, PGK1, LRRC3B, FBXO17, TTLL7, GNAZ, FETUB, LCE1E, COL4A3, SMTNL2, HTR5A, ISM2, COL22A1, ZFP37, SPR, DLG5, CD1C, FST, IL17C, MYH4, RNF224, ARMH4,
CNIH3, CCDC178, MFAP2, MIR4520-1, DCAF12L1, SLC5A1, PELO, HTR3C, SLC38A5, ATP8A2, NTN4, CERKL, ISL2, OR1S2, ESRP2, FRG2C, PPFIA4, B3GALT5, MIR3908, DIPK1C, LRRC4, CASKIN1, SDC4, GLRA3, DPP4,
OC90, GABBR2, GRM7, RNF112, EYA4, MIR4321, P2RX5, ARHGEF37, CD9, CCDC166, CHAD, KCNQ2, GHSR, PRKAG3, FGF20, OXCT2, SPHKAP, ECE1, ARHGEF12, MAMLD1, CAPN9, KLHL40, NBL1, MIR4634, SNORA56,
APBA2, HOXC11, PLPPR5, RAB37, WWC2, CKM, SORBS3, PIWIL3, RELN, GABRB1, STK32A, CFD, MSC, DNAAF6, C7orf33, PCDH17, OTUD6A, DTNA, CHRNG, KIF17, GTF2A1L, TMEM158, CLCF1, MARK1, SLC24A2,
B3GAT1-DT, RAMP2, FAM120A2P, MRAP2, BSN-DT, RFX6, ATP1A2, RHBDF1, DNAH11, LINC00475, LOC644189, ARHGAP29, PNMA2, LRRC24, MTMR7, MIR152, LINC03103, ADAMTSL1, LOC100505835, CIART, CFAP144, NPHS2, CBARP, STK26, TLX2,
VTRNA1-3, CA5B, NUDT10, RGS7BP, TMEM163, KDF1, DOK6, SLC67A1-AS, FAAH2, CHPF, IGFBP2, GOLM1, SHISA3, MIR3978, SLC38A11, NALF1, PON3, TUSC3, SYNE1, LOC100128531, CCDC110, WFIKKN1, OR5B2, ZNF833P, CLC,
EPHA3, UNC5B, ARHGEF26, ADRA1A, MTNR1B, RAPGEFL1, MIR3664, FAM47E-STBD1, TNFRSF19, KL, PLXNA3, MYO16, LINC00421, ITGA1, SHE, GABRA1, ADIRF, ANO3, MIR193A, RDH13, TNFRSF25, KY, FKBP10, LINC00261, FXYD7,
LHFPL2, INSYN2A, LRRN4, GALNT16, TRPC6, P4HA2, MARK2P9, LOXL1, NOVA1, LRRIQ1, BAIAP2L1, RUNDC3B, DLC1, SPTBN1, PLEKHA1, LOC100506474, IGFL1, SPESP1, PNPLA5, SNORD57, PSKH2, KCNG1, TRHR, TCEAL8, GRXCR1,
NHERF2, TMEM207, MITF, LHFPL4, ROBO2, CCNP, PLPP1, NKAIN1, MIR218-1, MIR4770, GNGT1, HES4, LECT2, PTPRT, PEBP4, OPRK1, RIIAD1, PLEKHB1, GAB4, LGALS3, RYR3, PATE4, PSMD10, DIRAS3, GPR39,
FAM138D, FOXG1, EPHA2, ROS1, OR10A3, ABCG4, CALCA, GPKOW, C6orf58, TRIL, LMF1, ANO5, PIN4, PITX3, B3GAT2, GRID2, GPRC5C, SSTR4, NEIL1, PTGIS, LCE2A, SNCAIP, SLC7A4, SYNE2, ARHGAP42,
GLB1L2, APC2, FBXL21P, MINAR1, LAMB1, MTARC1, USP44, VSIG4, LOC646862, DBX2, MSGN1, RENBP, KLK12, SLC4A3, SNPH, FBXL7, PTPRJ, GRIN3B, NEFH, MIR596, LOC148709, GRM6, MIR4274, MT1L, TCL1A,
SNX7, LUZP4, RHBG, RAB6D, GFPT2, RPL39, SLC6A15, LUZP2, RAB11FIP5, THBS2, PRPH, GREM2, TBR1, ADAMTS1, SNAR-G2, ZFP2, MFSD2B, AK5, SLC4A9, TUBA4A, RNF157, NEUROG3, GABRD, NRXN3, MBD3L1,
LTF, FGF5, DIPK2B, EPHB3, CFAP96, FLT1, CES1, MIR3074, HSD17B10, XAGE3, P2RY2, BSN, CACNB2, CDR2, RND3, CDC42EP1, ALOX12, OPHN1, NPB, EFHB, CREB3L1, GDI1, KRT27, PGLYRP1, SPRR2E,
RBM41, SH3PXD2B, NIPAL1, AP1M2, LINC00111, SLC15A3, CDKL5, LEF1, MAGEL2, TRPV4, MGAT5B, KIAA1210, HEY2, MDFI, CDH12, TBX3, HAPLN3, AHSG, FANK1, FAM89A, RLIM, CYP2S1, SHISAL2A, ABCC13, CHST9,
FRMPD4, ARHGAP40, FAM110C, SPHK1, HAND1, MSLN, TNK1, SMIM21, PDK4, OR13H1, GAREM2, GAS6, WHRN, CIMIP6, FAM24B, ITGB3, BNC1, SLC24A4, MC3R, GPC3, MMP10, TWIST2, PABPC4L, STAR, KCNV1,
MSL3B, RBMS1, PCDHGC4, STK32C, MIR4429, SNX9, ARSJ, FOXI3, TBC1D8B, LRRC10B, TRMT2B, AGBL4, OR8D2, CNFN, MIR595, OLFML2A, ANKRD63, ZNF75D, DDC, SLC22A17, UNC80, EPN3, SCRT2, MAGEA11, FOXE3,
HTR2C, ARR3, OLFML2B, RFX4, CHST4, EPB41L3, LRRFIP1, RSPO1, ANKDD1A, SLC16A9, AK1, MIR2276, UGT3A2, DHDH, MIR3940, RET, OR52K2, TRHDE, LINC00272, FSTL5, MIR100, PLA2G7, CAMK4, VDR, TMEM176B,
ALPK3, GASK1A, GLI3, PTPRF, LOC154872, NXPH2, RGCC, CLIC6, ITGA8, BCORP1, EFNB3, RAB39A, PAQR5, VASH1, SLC26A9, OSBP2, KCP, MIR374A, TMEFF2, STAC2, LTBP2, MMP24, SLC46A2, S100A12, MIR1257,
STOX2, LOC400940, PVT1, CASZ1, RAPGEF4, GNG4, IL17RB, SOX5, GNG12, ITGA11, CD1A, MIR1298, MSI1, IL1R2, SORCS3, FBXO39, LACRT, RTKN, KCNH7, MYH10, C1QL1, MIR203A, LYPD6, C2CD4A, RIN3,
BTBD17, CFAP161, PKD2L1, MIR4684, BARX2, GAS2, SLC5A7, SPATA8, NOTO, PDPN, KCNH1, GNAL, CNRIP1, UNC5D, STXBP6, SGPP2, SH3GL3, HES5, FRMD3, MMP1, SLC6A2, PGAM2, CHRNA2, RTN2, PABPC5,
C4orf36, SOX13, SCGB1B2P, L1TD1, TEKT1, PALM3, SPATA3, TIMP4, MATN3, SFRP2, WFDC12, SERTM1, CAMK2N2, ADAMTS18, OR6C3, SUSD5, C1orf87, TAT, THBS1, BGLAP, FSCN2, GSTA5, PXDN, PTPN21, SALL3,
RAPGEF5, SLC6A3, WWC2-AS2, GJB4, CHIC1, FOXD2, MTNR1A, TCF7, MATN2, KLHDC7A, TMEM215, LINC03042, SHMT2, USH1G, TMEM132A, ADCY5, PDLIM4, DYDC2, CGB2, MAP6, SEMA6A, COL15A1, DRD2, VENTX, EPHA8,
CPNE7, OR51D1, MARCHF10, ZFP42, FABP3, SRPX2, LCNL1, TSPAN8, TTPA, SCT, GPR149, KCNJ3, HIC1, ZBTB8B, CCDC39, IL4R, CACNB4, GPR31, MAP7D2, INSL4, ADAP1, PRIMA1, BEAN1, RIPPLY2, HABP4,
SLC4A10, FAM174B, PTPRE, CHGB, GLB1L3, BAIAP3, PCDH18, RGS22, FAM162B, DLGAP1, LAMP3, CNTNAP4, NEUROD6, FAM3D, GRAMD2A, LAMC1, TCHH, NFATC2, EGFR, CETN2, LINC00574, C8orf48, PRDM14, HDAC8, LOC400620,
UTS2B, DGKQ, ACVRL1, KLF5, B4GALNT2, NPAS2, PITPNM3, CDCP1, LOC100190940, LRP2, FGD1, PGM5P2, FAM20A, KCNS3, FAIM2, HYKK, HRK, CPLX3, TSPAN11, KCNMB4, BMPR1A, MIR34C, SERPINA9, CLDN16, RNF138P1,
MIR572, POU4F3, PPP1R1A, FBXO44, NUP210P1, POU2AF3, GRM8, PDE8B, OTOP2, TSSK3, NTMT2, SPATA18, VSTM4, FIGLA, PRSS3, AKR7A3, KRT9, ZMAT4
